# MAFG (MAF bZIP transcription factor G)

Organism: Homo sapiens
Source: ChEA3, Enrichr query co-occurrence library
Content: the 300 genes that most often appear with the factor in gene lists submitted for enrichment analysis

Co-occurring genes (299):
BHLHE40, CDKN1A, EGR1, NCOA3, CEBPB, SQSTM1, JUN, ATF3, GADD45A, JUNB, HOOK2, DUSP12, HMOX1, VEGFA, MAFF, PPP1R15A, DDIT4, KLF6, ITM2C, FOS, GDF15, DDIT3, ZFP36, TXNRD1, MYC,
DDR2, DUSP6, SLC7A11, TRAF3, SLC3A2, IER3, IRS2, NFKBIA, ETS2, CTDSP2, FOSL2, PXDN, GADD45B, DUSP5, PIM3, PRNP, JUND, SGK1, TRIB1, ATF4, KLF4, XBP1P1, EIF1, SRXN1, GCLM,
PDPK1, FTH1, HERPUD1, NDRG1, BCL6, NFIL3, TGIF1, PHLDA1, FOXO3, SLC2A1, TXNIP, HSPA5, SRCAP, SLC7A5, TRIB3, IFRD1, KDM6B, ERRFI1, MEF2D, AURKB, NEURL1, RHOB, LONP1, NFE2L2, GNPDA1,
LRIG1, THBS1, SLC38A1, SLC38A2, MCL1, ACTB, GABARAPL1, BTG1, BTG2, KLF10, HSPA8, PKN1, NR4A1, INSIG1, FOSL1, MKNK2, KLF9, IER2, TNFRSF12A, GCLC, UBC, CSRNP1, ZFP36L1, IRF2BP2, TFRC,
CD44, MAFK, LDLR, IRF1, ZYX, POLR1G, NFE2L1, NAMPT, MYH9, FASN, HMGA1, ETV5, HHAT, SMIM29, TSC22D3, SDC4, CSTB, HSP90AA1, HSPH1, MELTF, NFKB2, DNPEP, FLNB, HOOK1, MRPS12,
TNFAIP3, VIM, SESN2, CCND1, SERPINB8, VSIG2, NR3C1, KLHL21, MTHFD2, FOSB, HBEGF, DLEC1, SOCS3, CITED2, RARA, GRN, ACTN1, LMNA, CD9, STAT3, ASNS, PGAP3, EIF5, BRIP1, OSGIN1,
PFKFB3, FANCA, PTP4A3, PLAUR, PCDHB16, CCN2, SMAD3, FADS1, MTCH1, COLEC11, DUSP4, ID3, CTSB, NR4A2, MAP2K3, ID1, PKM, GATD3, HSPB1, MIDN, SKIL, KLF13, SLC25A21, ACTG1, PMAIP1,
CPEB4, MRPS7, SOX4, ID2, PRKCSH, LGALS3, YWHAZ, SMAD7, ADM, NCOR2, PTP4A1, MXD1, ICAM1, PLK3, ARID5B, SLC2A3, GAPDH, HECA, ZFP36L2, BAG3, LGALS1, EFNA2, MAP1LC3B, ZBTB7A, AHNAK,
RELB, SERTAD1, BRD2, BCL3, MT2A, DNAJB1, ANXA2, UPP1, HSP90AB1, CEBPG, CEBPA, HIF1A, SLC20A1, CCND2, AGO2, SLC16A3, RUNX1, EPHA2, DUSP3, KLF5, SERPINE1, PLEC, GADD45G, MLF2, DNAJB9,
CHAC1, RTN4, MXI1, MRTFA, DPYSL2, H1-2, TIMP2, IER5, POLR1B, TSC22D1, PLPPR3, NQO1, EHD1, TINAGL1, GRB10, APOE, SLC6A6, IGF1R, PIK3R1, RELA, IGF2R, P4HB, EPRS1, MYADM, SREBF1,
SLC7A1, LDHA, NR1D1, TUBB2A, NFKB1, FURIN, STC2, CCN1, CLIC4, EGR2, ELL2, KLF7, KLF3, TCF7L2, NOCT, H1-0, RGS2, ABCA1, BNIP3L, SMOX, MNT, ATP1B1, PITRM1, WBP2, PGD,
ALDOA, NFKBIZ, CEBPD, FTL, KDM7A, ZFHX3, GSR, ARHGDIA, ZMIZ1, ST3GAL1, JDP2, BAIAP2, PTGS2, CTSD, ETS1, ENC1, EPAS1, STX3, WSB1, ATP2A2, JARID2, CNTN1, NFIC, ULK1
